Organism: Rattus norvegicus
Source: Rat Genome Database disease ontology annotations
Evidence codes: ISO sequence orthology

Genes annotated directly (1):
- Golga2 (golgin A2): ISO from OMIM; ISO from ClinVar PMID:25741868

Disease: Developmental Delay with Hypotonia, Myopathy, and Brain Abnormalities
An autosomal recessive disorder characterized by global developmental delay and muscle weakness apparent in infancy. Caused by homozygous mutation in the GOLGA2 gene on chromosome 9q34.
Identifier: DOID:9002066
Synonyms: DEDHMB; GOLGA2-RELATED CONDITION
Parent terms: is a myopathy; is a Muscle Hypotonia; is a Developmental Disabilities
